Gene list: zinc ion homeostasis (GO:0055069)
Species: Drosophila melanogaster
Database: FlyEnrichr library GO Biological Process 2018
Set type: genes annotated to a Gene Ontology biological process

Genes (11):
Catsup, park, ZnT35C, Trpm, foi, ZnT33D, MTF-1, Zip99C, Zip71B, ZnT63C, Zip42C
